Set: MP_ABNORMAL_IMMATURE_B_CELL_MORPHOLOGY
Species: Mus musculus
Database: MSigDB 2026.2.Mm, Mammalian Phenotype Ontology
Description: any structural anomaly of the cells of the B lymphocyte lineage that have undergone VDJ rearrangement of the heavy chain and V-J rearrangement of the light chain; these cells express IgM on the cell surface but have not yet been selected for self-reactivity
Exact source: MP:0005022

Members (124):
Abl1, Adgrg3, Akap13, Ar, Arhgap17, Arid3a, Arpc1b, Atm, Atp11c, Bach2, Bcl2, Bcl2l11, Bcl3, Birc3, Blnk, Bmal1, Bmf, Bmi1, Bst1, Btk, Card11, Cbfa2t3, Cd22, Cd24a, Cd36,
Cd69, Cd72, Cd74, Cd79a, Cd79b, Cog6, Cttnbp2, Cxcr2, Cxcr4, Cyld, Dclre1c, Def6, Dlk1, Dsg3, Duoxa2, Eps15, Erg, Esr1, Ewsr1, Fas, Fli1, Flt3l, Fnip1, Gmds, Gnrh1,
Gon4l, Hax1, Hsd17b11, Ighm, Igkc, Ikzf1, Il2rg, Il7r, Irf8, Jak3, Kat6a, Kdelr1, Klhl6, Lrrc8a, Lta, Lyn, Map3k14, Mdm2, Ms4a1, Msi2, Mtor, Mtss1, Nfkb2, Nfkbia, Niban3,
Npy1r, Pax5, Paxx, Pdia6, Pepd, Pfas, Pik3cd, Pik3r1, Plcg2, Pole3, Polg, Pou2af1, Ppic, Prkcd, Ptpn2, Ptpn22, Ptpn6, Ptprc, Rad50, Rag1, Rag2, Rnf8, Runx1, Serpini2, Sh2b3,
Sh2d1a, Sh3bp2, Son, Spib, Spns2, Sppl2a, St6gal1, Sting1, Syk, Tcf12, Tdp2, Tnfrsf11b, Tnfrsf13b, Tnfrsf13c, Tnfsf11, Tnfsf13b, Traf2, Traf3ip2, Traf6, Twsg1, Vav1, Xrcc6, Zbtb1, Zc3h12c
